# ZNF777 (zinc finger protein 777)

Organism: Homo sapiens
Source: ChEA3 tissue library, cervix
Content: genes co-expressed with the factor in samples of this tissue

Co-expressed genes (300):
ATP5MF-PTCD1 AC112497.1 ZNF296 PEX14 SPATC1L ATP6V0C CCDC124 AC006011.4 NR1H2 POMGNT2 CCDC102A RTL8A TEAD4 UBQLN4P1 SLC25A6 OTX1 CDC34 TLX3 UBTF DDX54 RAB5C CTU1 GET3 PEMT HEY2
MRPL4 PHF23 SGTA WBP1LP2 THAP4 VPS37C U2AF2 MIF GSK3A CARM1 BARX1 B4GALT3 TESK1 ATN1 RRP9 SF3A1 B4GALT2 CHCHD6 RAB35 ARHGDIA EFNA2 CCNP MLF2 USF2 RP11-80H5.5
RAB11B HSPBP1 CCDC86 NOC4L ZNF579 CHERP FAM222B ZNF768 RTN4R CPLX1 DOHH SIX2 EMC6 GADD45GIP1 SOX18 ZNF628 GRINA SF3B4 NHLH1 FAM174C CBX8 ARL8A SRM MAP1S RBM42
RNF187 CAPNS1 WBP11 FSCN1 PIERCE1 MBD6 NICOL1 ORAI1 RNF220 IMPDH1 ZNF212 MEN1 ZNF653 MRPL54 TRIR CLPTM1 NMT1 MRPS34 SPR NFKBIL1 PCGF2 UBE2M CYB5R3 CRTC2 CDIP1
AKT1S1 PFN1 LYPD3 INO80B CNOT3 LLNLR-304A6.2 BCL9 HOXC13 CCNO TRIM26 POLR2E CLTB FKBP8 ISL2 RPS11 RTN4RL2 SCAF1 RAB3IL1 C6orf136 SOX12 POLDIP3 AC005077.14 GFY UBQLN4 RPUSD2
TUFM RTL8C TMEM109 AC145212.2 AC068134.10 UBL7 AC129492.1 CPTP ZIC2 RRAS ZYX NDUFB10 ELK1 YJU2 RAB40C RANBP3 RNF44 CDC37 SF3A2 SART1 KRTAP5-1 TCF3 TMUB1 SETD1A PPAN
MRPS26 NR2F6 C19orf53 INTS15 TFPT NOB1 ASS1P12 DMTN TLE5 NME4 CCDC107 RP13-128O4.3 PHB1 GALR2 UBAP2L PLK1 CCDC137 PFDN6 NUP62 ZC3H18 DNAAF5 CCDC166 COPE TTC9B FBXL16
NACC1 PRCC RNF126 DRD4 MRPL12 CDR2L MCRIP2P1 SAMD1 JOSD2 YIPF2 SAP25 MON1A ALG3 ZNF784 MEF2B SDF2L1 IDH3G BBLN THAP8 TMCC2 AATF ZNRF2P1 SH2B2 PRPF19 ARF1
PRELID1 PLPPR2 PELP1 PES1 LMAN2 BORCS6 RPRM MRPL28 FBRSL1 BYSL VPS72 HECTD3 TIMM22 SCYL1 CTRL WASF1 CTXN1 MPV17L2 LHPP SSRP1 CAMSAP3 MRPL34 TSR3 CTDNEP1 RHBDD2
CBFA2T3 MRPS12 MRPS2 ATF5 GJD3 ZNF358 TRIP10 ITPKA DOK4 PA2G4 NRGN ZNF865 TAF6 GTF2F1 KHSRP EIF3G ALKBH7 UBL4A ZNF282 PPP4C STBD1 KLF18 PRMT1 HSPB1 RPS15
WBP2 CITED2 ELF4 KLF16 SAMD10 PTBP1 SSTR5 GPX4 FAM171A2 PAF1 ZNF385A MRPL41 DDX23 NUDT17 AP1S1 RP11-321N4.5 CMTM1 SRP68 RPL36 GPKOW KCNQ4 CXXC1 RTN4RL1 DLX3 FBL
PYCR1 TMEM92 SMYD5 GRIN2D NPRL3 IQSEC2 HDGF ITPA RING1 RPL8 PPP2R5D TICAM1 MNX1 PIAS4 MRPL43 SAC3D1 RPL18 CFL1P5 KCTD5 AC003006.7 SCAND1 PRR12 HNRNPUL1 SMARCB1 MDH2
